# CHARGE Syndrome

Organism: Homo sapiens
Source: DisGeNET, all sources
Class: Disease or Syndrome

Score 0.3 or more (2):
CHD7 SEMA3E

Score 0.1 to 0.3 (2):
CHD2, TP53

Score below 0.1, mostly text-mined (45):
CHD8 GALNT3 GLUD1 KMT2D NR0B1 RERE FGF8 FOXE1 FMR1 AFF2 HTC2 IGFALS IL6 KCNQ2 LEP CAPRIN1 PAX2 PECAM1 BRD2 SCN2A SLC12A3 SMARCA1 SMARCA2 SMARCA4 SOD1
SOX2 STATH VIP ZIC1 FOXN1 MBD2 NRXN1 WASHC5 SEMA3A CHDH COA1 SALL4 FAM124B ARB2A TCHP KDM2B MTG1 AZIN2 ZNF385B GADL1

UMLS: C0265354
